MP_GLIOSIS
Mus musculus, MSigDB 2026.2.Mm, Mammalian Phenotype Ontology

increased growth pattern of neuroglia in a damaged area of the brain or spinal cord

Exact source: MP:0002183

Members (179):
Vegfa, Hprt1, Zfyve26, Mrpl3, Impg2, Ccdc85c, Adamts4, Hax1, Plaa, Scarb2, Scyl1, Wdr45, Gnptab, Htt, Prkab1, Ebi3, Htra2, Ercc8, Arsg, Parl, Ppargc1a, Gns, Clcn7, Stam, Tinf2,
App, Cers6, Col4a1, Tnfrsf1b, Ercc6, Tubb4a, Coq9, Mir592, Eef1a2, Cacna1g, Ercc2, Cln3, Zfp106, Vcp, Slc25a46, Cntnap2, 2310039L15Rik, Bad, Hacl1, Gfap, Anxa11, Echs1, Iqsec2, Nfe2l2, Atxn3,
Drd2, Pdcd6ip, Prelp, Nhlrc1, Mgrn1, Vps54, Aldh5a1, Rsph9, Npas4, Asah1, Sh3pxd2b, Vps13a, Pdgfb, Atp13a2, Pitrm1, Abhd12, Wwox, Cers1, Foxj1, Mgat5b, Acbd5, Fam161a, Epg5, Gt(ROSA)26Sor, Slc9a6,
Eif2b5, Gnat2, Galc, Cav1, Aspa, Sod1, Pten, Tspan2, Smpd1, Abcd2, Mdga2, Dnai1, Sp4, Afg3l2, Ccdc39, Ctsf, Ankfy1, Dst, Glb1, Mapt, Atrn, Trappc9, Nxnl1, Inpp4a, Lgi1,
Trib2, Cnp, Fshr, Cntf, Sox10, Ogg1, Tbc1d7, Myo7a, Psap, Kcnq3, Tor1a, Csf1r, Lbr, Lrrk2, Tardbp, Aff1, Slc33a1, Snca, Spg11, 1600014C10Rik, Stmn1, Aga, Als2, Ap5z1, Mfsd8,
Ndufs4, Hfe, Prnp, Plp1, Hgsnat, Gjc2, Pi4k2a, Acp2, Sparcl1, Ntrk2, Esr2, Trim47, Jam3, Hsd17b4, Notch3, Bid, Lrp5, Ppt1, Slc6a8, Clcn3, Alg13, Fuca1, Cntn1, Arsa, Cx3cr1,
Cln8, Bmi1, Atp1a3, Npc1, Abcd1, Il6, Adar, Rho, Ltn1, Pcdha9, Cln6, Spef2, Opa1, Canx, Chsy1, Grn, Dnajc5, Vps35, Atp2b1, Fam76b, Slc19a3, Inpp5a, Cd40lg, Matr3, Slc20a2,
Fig4, Bcl2l11, Vac14, Gba1
